Organism: Mus musculus
Source: Mouse Genome Informatics, Mammalian Phenotype annotations of single-gene genotypes

Genes whose perturbation gives this phenotype (36):
- Aldh1a2 (aldehyde dehydrogenase family 1, subfamily A2): Aldh1a2<grim>/Aldh1a2<grim> PMID:21305688
- arco: arco/arco PMID:21305688
- Chd7 (chromodomain helicase DNA binding protein 7): Chd7<Gt(S20-7E1)Sor>/Chd7<Gt(S20-7E1)Sor> PMID:17334657
- Chrd (chordin): Chrd<tm1Emdr>/Chrd<tm1Emdr> PMID:12810603
- Col4a2 (collagen, type IV, alpha 2): Col4a2<em1(IMPC)Wtsi>/Col4a2<em1(IMPC)Wtsi>
- Crkl (Crk like proto-oncogene, adaptor protein): Crkl<tm1Imo>/Crkl<tm1Imo> PMID:11242111
- Cyp26a1 (cytochrome P450, family 26, subfamily a, polypeptide 1): Cyp26a1<tm1.1Ptk>/Cyp26a1<tm1.1Ptk> PMID:11157778
- Egr2 (early growth response 2): Egr2<tm1Grid>/Egr2<tm1Grid> PMID:8224839; Egr2<tm4Pch>/Egr2<tm4Pch> PMID:18524893
- Erbb2 (erb-b2 receptor tyrosine kinase 2): Erbb2<tm1Gne>/Erbb2<tm1Gne> PMID:9362461; Erbb2<tm1Haus>/Erbb2<tm1Haus> PMID:7477377
- Erbb3 (erb-b2 receptor tyrosine kinase 3): Erbb3<tm1Gne>/Erbb3<tm1Gne> PMID:9362461
- Erbb4 (erb-b2 receptor tyrosine kinase 4): Erbb4<tm1Grl>/Erbb4<tm1Grl> PMID:7477376
- Foxc1 (forkhead box C1): Foxc1<ch>/Foxc1<ch>
- Foxi3 (forkhead box I3): Foxi3<tm1.2Akg>/Foxi3<tm1.2Akg> PMID:26550799
- Gbx2 (gastrulation brain homeobox 2): Gbx2<tm1.1Mrt>/Gbx2<tm1.1Mrt> PMID:15996652
- Hoxa1 (homeobox A1): Hoxa1<tm1Mrc>/Hoxa1<tm1Mrc> PMID:1346922
- Kdr (kinase insert domain protein receptor): Kdr<orv>/Kdr<orv> PMID:21305688
- m7Sapc: m7Sapc/m7Sapc PMID:16354937
- Man2b1 (mannosidase 2, alpha B1): Man2b1<tm1Psa>/Man2b1<tm1Psa> PMID:16014715
- Med23 (mediator complex subunit 23): Med23<snouty>/Med23<snouty> PMID:21305688
- Ngfr (nerve growth factor receptor (TNFR superfamily, member 16)): Ngfr<tm1Jae>/Ngfr<tm1Jae> PMID:18772898
- Notch1 (notch 1): Notch1<sot>/Notch1<sot> PMID:21305688
- Npc1 (NPC intracellular cholesterol transporter 1): Npc1<m1N>/Npc1<m1N> PMID:24391715
- Nrg1 (neuregulin 1): Nrg1<tm1Leth>/Nrg1<tm1Leth> PMID:8643489; Nrg1<tm1Zhou>/Nrg1<tm1Zhou> PMID:9789034
- Pacc1 (proton activated chloride channel 1): pac/pac PMID:21305688
- Pou4f1 (POU domain, class 4, transcription factor 1): Pou4f1<tm1Dsl>/Pou4f1<tm1Dsl> PMID:15194866
- Ptch1 (patched 1): Ptch1<wig>/Ptch1<wig> PMID:21305688
- Rap1gds1 (RAP1, GTP-GDP dissociation stimulator 1): Rap1gds1<tm1Ytk>/Rap1gds1<tm1Ytk> PMID:10793158
- Rb1 (RB transcriptional corepressor 1): Rb1<tm1Tyj>/Rb1<tm1Tyj> PMID:16449662; Rb1<tm1Dwg>/Rb1<tm1Dwg> PMID:16449662
- Rdh10 (retinol dehydrogenase 10 (all-trans)): Rdh10<trex>/Rdh10<trex> PMID:17473173
- Scube1 (signal peptide, CUB domain, EGF-like 1): Scube1<tm1Rbya>/Scube1<tm1Rbya> PMID:18303018
- Six1 (sine oculis-related homeobox 1): Six1<tm2Kwk>/Six1<tm2Kwk> PMID:16938278
- Sostdc1 (sclerostin domain containing 1): Sostdc1<tm1Noit>/Sostdc1<tm1Noit> PMID:18538759
- Trim37 (tripartite motif-containing 37): mul/mul PMID:21305688
- Trp73 (transformation related protein 73): Trp73<tm1(cre)Agof>/Trp73<tm1(cre)Agof> PMID:19805388
- Vac14 (Vac14 homolog (S. cerevisiae)): Vac14<Gt(RRP155)Byg>/Vac14<Gt(RRP155)Byg> PMID:17956977
- Zic5 (zinc finger protein of the cerebellum 5): Zic5<tm1Sia>/Zic5<tm1Sia> PMID:15736266

Further genes annotated to more specific terms (25):
Bdnf Dlx5 Efnb2 Folr1 Gata3 Hipk2 Kifbp Mecom Meis2 Morc2a Mycn Nedd4 Neurog1 Ntf3 Ntrk1 Ntrk2 Ntrk3 pal Phox2a Phox2b Prdm12 Ptk7 Tcof1 Tfap2a tor

Phenotype: abnormal trigeminal ganglion morphology
any structural anomaly of the group of sensory neuron cell bodies associated with the trigeminal nerve (fifth cranial nerve)
Identifier: MP:0001092
Synonyms: abnormal cranial ganglion V morphology; abnormal Gasserian ganglion morphology; abnormal semi-lunar ganglion morphology; abnormal semilunar ganglion morphology; abnormal trigeminal ganglia morphology; abnormal trigeminal ganglion of trigeminal (V) nerve morphology
Parent terms: is a abnormal sensory ganglion morphology; is a abnormal cranial ganglia morphology
Child terms with annotated genes: small trigeminal ganglion (20); enlarged trigeminal ganglion (2); trigeminal ganglion degeneration (1); absent trigeminal ganglion (4)
